Organism: Homo sapiens
Source: ChEA3 tissue library, lung
Content: genes co-expressed with the factor in samples of this tissue

Co-expressed genes (300):
KMT2C, CEP350, BPTF, HELZ, AKAP9, PRRC2C, CHD9, BLTP1, SETD2, USP34, BAZ2B, NF1, CHD2, LRBA, ELK4, WDFY3, CHD6, MYCBP2, ZBED6, SMG1, SMG1P1, BRWD1, MED13, ZC3H11A, RP11-274B21.1,
PATJ, UBR3, NIPBL, UBN2, GOLGB1, PHF3, VPS13D, VPS13C, UTRN, NBEAL1, ATRX, KANSL1, SETX, DOP1A, HERC1, HECTD4, RP11-1023L17.1, ZMYM2, CPLANE1, SPG11, BIRC6, ATAD2B, KMT2A, DMXL1, NCOA2,
TUT4, ANKRD36, UBR2, ALMS1, BRAF, AFF1, PRR14L, RALGAPA2, ANKRD17, PARP14, PHIP, MON2, BDP1, SMC5, ITPR2, EP300, NBPF19, SCAF11, MRTFB, TMEM14EP, FRYL, RBM12B, ARFGEF1, NSD1, ZNF292,
NR2C2, DMTF1, MDN1, RC3H1, RNF213, ZBTB37, ATM, JMJD1C, ATG2B, MGA, MTR, BOD1L1, LRRC37A4P, LPP, MED13L, NKTR, ZNF91, VPS13B, CLOCK, ZNF460, MACF1, PHC3, CCDC186, PURA, USP24,
WNK1, TRIP11, VPS13A, NPIPB4, SCAF8, MTRNR2L11, DICER1, SYNE1, GCC2, XRN1, ZNF407, DDX3P1, SETD5, NBPF12, SOS1, HIVEP1, ANKHD1, PCNX1, AKAP11, AFF4, TTC3, CDC42BPA, BTAF1, PIKFYVE, TULP4,
RANBP2, TPR, SON, ATOSA, ZDHHC21, GOLGA4, ZNF678, PDS5A, CH17-472G23.4, GTF2I, UBR5, OGT, ZNF451, TANC2, ARID1B, LATS1, PCM1, MAP3K2, NUFIP2, COBLL1, ZNF33A, TET2, MYSM1, CLASP1, AP000769.1,
HUWE1, RIF1, CDK13, ZNF782, BRD10, LNPEP, SENP6, SMG1P3, UBR1, ARHGEF12, INO80D, NPIPB5, KMT2D, ZNF254, N4BP2L2, RNF169, KIDINS220, PFN1P2, KANSL1L, AC024067.1, DST, AKAP13, MYO6, ATF7IP, ATXN1,
KIF1B, SPEN, DGKH, PBRM1, ZKSCAN8, SETBP1, RICTOR, ADAR, SP1, LCOR, CHD8, ZFC3H1, MKLN1, MDM4, ZMYM4, DDX6, NBPF14, RAPH1, MAGI3, RNPC3, NFAT5, NSD3, RP1-224A6.8, TNRC6B, PPP1R12B,
ERCC6L2, KDM7A, LRRC37A2, CFLAR, NOTCH2NLA, SPDYE16, DIAPH2, MKRN5P, ANK3, CRYBG3, BRWD3, SNX13, LTN1, MTRNR2L1, ZNF236, ZNF117, DYRK1A, TANC1, NDUFB4P6, TARBP1, ZBTB44, KAT6B, CEP192, RBM26, TEP1,
LYST, RALGAPA1, ADGRV1, PSMD10P1, ANKRD36C, PRSS48, AFDN, UBR4, SCAPER, TRIP12, SZT2, DOCK1, RALGAPB, ARHGAP32, TRRAP, MARF1, ZNF644, TAOK1, FAM13A, KDM5A, RP11-188C12.2, TAS2R30, ZBTB41, PIK3C2A, TOR1AIP2,
CCNT2, TMEM63A, NRSN1, SOS2, DDI2, CNTRL, AC159540.14, ZNF248, NBPF9, TRANK1, WASH5P, SREK1, LRIG2, ZNF514, CCSER1, PUM2, NBPF10, MIA3, TRAPPC11, FAM193A, PHKBP2, ITSN2, ZNF141, ZNF207, CTC-250P20.1,
TRIM2, HMCN1, KRIT1, DENND1B, PPP1R9A, RB1CC1, AC007000.10, IKZF2, MAML2, BMP2K, ZNF609, TSHZ2, RABGAP1, POGZ, KIAA1217, CLASP2, FHIP1A, TTN, RP11-1070B7.3, KDM6A, SPAG9, ANKRD12, SP3, ANKRD26, ASXL2

Transcription factor: ASH1L (ASH1 like histone lysine methyltransferase)
